Organism: Rattus norvegicus
Source: Rat Genome Database Pathway Ontology annotations
Evidence codes: ISO sequence orthology

Genes annotated directly: ISO from SMPDB (11):
- Akr1c1 (aldo-keto reductase family 1, member C1)
- Cyp21a1 (cytochrome P450, family 21, subfamily a, polypeptide 1)
- Cyp11b3 (cytochrome P450, family 11, subfamily b, polypeptide 3)
- Cyp17a1 (cytochrome P450, family 17, subfamily a, polypeptide 1)
- Hsd3b2 (hydroxy-delta-5-steroid dehydrogenase, 3 beta- and steroid delta-isomerase 2)
- Hsd11b2 (hydroxysteroid 11-beta dehydrogenase 2)
- Hsd3b1 (hydroxy-delta-5-steroid dehydrogenase, 3 beta- and steroid delta-isomerase 1)
- Akr1d1 (aldo-keto reductase family 1, member D1)
- Cyp11b2 (cytochrome P450, family 11, subfamily b, polypeptide 2)
- Hsd11b1 (hydroxysteroid 11-beta dehydrogenase 1)
- Cyp11a1 (cytochrome P450, family 11, subfamily a, polypeptide 1)

Pathway: 11-beta-hydroxylase deficiency pathway
A form of congenital hyperplasia resulting from defects in the CYP11B1 gene.
Identifier: PW:0002168
Parent terms: is a congenital adrenal hyperplasia pathway
